GO term: positive regulation of astrocyte chemotaxis
Species: Sus scrofa
Database: Gene Ontology annotations
Description: Any process that activates or increases the frequency, rate or extent of astrocyte chemotaxis.
Identifier: GO:2000464
Parent terms: is a positive regulation of chemotaxis; is a positive regulation of glial cell migration; is a regulation of astrocyte chemotaxis
Regulates: positively regulates astrocyte chemotaxis
Aspect: biological process
Evidence codes: IEA electronic annotation

Genes annotated directly (1):
- CCR2 (C-C motif chemokine receptor 2): involved in, IEA
